GO term: subthalamus development
Species: Macaca mulatta
Database: Gene Ontology annotations
Description: The process whose specific outcome is the progression of the subthalamus over time, from its formation to the mature structure. The subthalamus is the anterior part of the diencephalon that lies between the thalamus, hypothalamus, and tegmentum of the mesencephalon, including subthalamic nucleus, zona incerta, the fields of Forel, and the nucleus of ansa lenticularis.
Identifier: GO:0021539
Parent terms: is a animal gross anatomical part developmental process; part of diencephalon development
Aspect: biological process
Evidence codes: IEA electronic annotation

Genes annotated directly (1):
- UQCRQ (ubiquinol-cytochrome c reductase complex III subunit VII): involved in, IEA
